Organism: Homo sapiens
Source: ChEA3 tissue library, colon
Content: genes co-expressed with the factor in samples of this tissue

Co-expressed genes (300):
KIF3C, SYT11, MSANTD3-TMEFF1, WASF3, NDRG4, TUBB3, AC009336.19, NACAD, MAP2, TUBA1A, TSPAN18, CRYGC, FAM219A, GPR50, PKIA, CERS1, ZNF423, GPR173, CTIF, DPYSL4, ZNF521, ZNF300, MAGED4B, SAMD14, NES,
GDF3, MEX3A, ADAMTS7, GPRC5B, ATP1A3, TMEFF1, FEZ1, PCBP4, MAGED1, ROBO3, TAGLN3, TRAPPC13P1, MLLT11, MEGF10, MYH10, VIM, SCRT1, GPC2, ZNF618, SDHDP6, PORCN, DISP3, CACNG7, POU3F3, FNDC5,
PLPPR3, APLP1, CRMP1, NRN1, MARK4, RP11-216N14.5, PAX3, CD99L2, PHF21B, SOX3, SLC32A1, IRX1, CRTAC1, SCRT2, BSN, UNCX, NKAIN1, FBLL1, VAT1, DCX, SV2A, SEPTIN3, NHLH1, TUBB2B, PAX7,
NUDT11, CELF3, TNFAIP1, LL0XNC01-240C2.1, RCOR2, LRRC4B, GNG3, TTYH1, CRHR1, GDF11, TFAP2B, FGFBP3, TCF7L1, RPS6KA2, HOXD4, SEMA5B, IGLON5, GSX2, ADGRA1, APC2, TMSB15A, SPSB4, STMN4, CNTN2, CELSR2,
MAP6, RTL8B, MAGEL2, HES5, FAM181A, EDNRB, SELENON, TUBB2A, ZIC4, NYAP1, ZIC3, IGFBPL1, RP11-298A10.1, NSG2, CACHD1, CAMKV, TKTL1, SEPTIN5, SLC12A4, PJA1, MAPK6P4, CCDC184, DIPK1B, ELAVL3, RTL8C,
APBA2, BTBD17, GDAP1L1, NRG3, INA, LBX1, GLRB, SLC6A5, PDZD4, MEX3B, FBXL7, NKAIN4, CHST10, PHC1P1, RHBDL3, GNG11, TTYH3, NLGN3, DLG4, PDPN, NR2F1, WASF1, DPYSL5, N4BP3, CNN3,
PALM, SLITRK1, SLC17A6, KLHL4, NEUROD4, LAMB2, NTN4, EFEMP1, PTF1A, GDI1, TIE1, DCC, TMEM196, TBX1, ZNF532, SDK2, CDH4, MAPK11, NCKAP5L, VANGL2, GAP43, PXDN, PIEZO2, NRP2, TMEM151B,
TMEM215, PTPRZ1, KIF5C, NUDT10, IL6ST, ST8SIA2, RHOJ, FGD1, THBS1, ROBO4, CCDC140, P2RX3, AFAP1L1, BMP6, CASTOR3P, HOXC10, MYCT1, FKBP10, ELAPOR2, FABP7, IGDCC3, ERG, COL4A2, KCNIP1, RELN,
RP11-3J10.7, CASP12, SALL2, NCAN, TUSC3, CRYGFP, PIANP, AP001258.5, NKIRAS2, APLP2, FLT4, KIF1A, TEAD2, GJA1, BCAT1, RP11-123C21.3, SLC7A3, NCAM1, ACTL6B, MPDZ, HOMER3, PLSCR4, EFNB3, SYT4, SLC30A3,
TMEM235, NAP1L3, HYAL2, PEAR1, RP5-850E9.3, MAGED2, CHCHD3P3, STMN2, SMIM18, STOX2, CRYGEP, CDH5, USP17L4, WNT7B, DCHS1, CRB2, TBC1D3JP, CRABP1, HS6ST1, ECSCR, ARMCX3, CHRNA4, CNTFR, NID1, NCR2,
ABCA4, PCDHGB7, SPAG9, TM4SF18, ARMCX2, CRIM1, MYLK2, SHISA7, CYB5R3, WNT7A, TSPYL4, SLIT1, SDC3, USP17L1, OPN1LW, CNTNAP1, KCTD17, MOV10L1, BARX1, THSD1, FAM171A2, NEUROG1, LRRC55, UAP1L1, CADM4,
CRYGD, LDOC1, RAI14, MSI1, PAX6, HCRTR1, GNA12, SALL1, GATAD2A, NEUROG2, CDH13, SRXN1, ARMC12, PNMA8A, PCDH8, GALNT18, MAGED4, BEX1, LAMP5, GAL3ST3, AP2A1, MMRN1, P4HA3, GPM6B, RND2

Transcription factor: PURG (purine rich element binding protein G)
